# rno-miR-6326

Organism: Rattus norvegicus
Source: miRDB v6.0
Method: targets predicted by MirTarget, scored from 50 to 100; a score above 80 is most likely real

Predicted targets, score 80 to 90 (19):
Hic2, Dnajb1, Tmem178a, Igf2bp2, Ltbp1, Dnajc6, Nr3c1, Gpm6a, Adamts19, Rab30, Ro60, Tfg, Bach2, Slc22a14, Nell2, Sgsm2, Samd13, Supt7l, Fam168a

Predicted targets, score 90 to 100 (11):
- Btbd10 (BTB domain containing 10)
- Cers2 (ceramide synthase 2)
- Cthrc1 (collagen triple helix repeat containing 1)
- Manbal (mannosidase beta like)
- Mlf1 (myeloid leukemia factor 1)
- Mmgt1 (membrane magnesium transporter 1)
- Nbn (nibrin)
- Ndrg1 (N-myc downstream regulated 1)
- Smyd1 (SET and MYND domain containing 1)
- Stxbp6 (syntaxin binding protein 6)
- Tent4b (terminal nucleotidyltransferase 4B)
